blastocyst formation
Rattus norvegicus, Gene Ontology annotations

The initial formation of a blastocyst from a solid ball of cells known as a morula.

Identifier: GO:0001825
Parent terms: is a anatomical structure formation involved in morphogenesis; part of blastocyst development
Child terms with annotated genes: inner cell mass cell differentiation (10); trophectodermal cell differentiation (24)
Aspect: biological process
Evidence codes: ISO sequence orthology; ISS sequence or structural similarity

Genes annotated directly (3):
- Furin (furin (paired basic amino acid cleaving enzyme)): involved in, ISO
- Prickle2 (prickle planar cell polarity protein 2): involved in, ISS; ISO
- Zp3 (zona pellucida glycoprotein 3): involved in, ISS; ISO

Genes annotated directly: acts upstream of or within, ISO (27):
Actl6a, Bysl, Ccnb1ip1, Gabpa, Kdm4c, Matr3, Matr3-ps2, Mfn2, Mfng, Mxi1, Nop2, Pbrm1, Pnldc1, Ptpn18, Rpl7l1, Rrp7a, Rtn4, Sf3b1, Sf3b6, Skil, Supt6h, Tead4, Tjp1, Tm4sf1, Txnrd3,
Uspl1, Wdr74

Further genes annotated to more specific terms (30):
Ada Cdh1 Cdx2 Cited2 Cnot1 Cnot2 Cnot3 Ctr9 Cul3 Eomes Esrrb Foxd3 Hand1 Hnf1b Hopx Junb Lats1 Lats2 Nle1 Nodal Nr5a2 Pou5f1 Prdm14 Rbm46 Sox17
Sp1 Sp3 Srf Tet1 Tfap2c
